Organism: Homo sapiens
Source: Enrichr library DisGeNET
Set type: genes associated with a disease
Resource: https://www.disgenet.org

Genes (46):
DCTN1, ZFYVE26, HSPB1, ZFYVE27, DSTYK, SPG21, FHL1, GABRA3, PRNP, PDGFRA, SPG7, BSCL2, ATL1, ERLIN2, RTN2, SPART, DYNC1H1, HYCC1, FIP1L1, AP5Z1, IMMT, DYSF, CAV1, ALDH18A1, CYP7B1,
DDHD1, REEP1, HSPD1, PFN1, KCNJ18, FBXO38, GBA2, KIF5A, IGHMBP2, CACNA1S, DDHD2, PLP1, NF1, SPAST, WASHC5, KIF1A, BICD2, TCAP, NIPA1, ANO5, SPG11

Gene set: Lower limb muscle weakness
